protein mannosylation
Homo sapiens, Harmonizome dataset GO Biological Process Annotations 2023

The addition of a mannose residue to a protein acceptor molecule. (Gene Ontology, GO_0035268)

Link: http://amigo.geneontology.org/amigo/term/GO_0035268
Set type: biological process
Association: gene-biological process associations from curated gene annotations
Measurement: association by literature curation

Genes (22):
B3GNT1, CRPPA, DPM1, DPM2, DPM3, DPY19L1, DPY19L2, DPY19L2P2, DPY19L3, DPY19L4, FKRP, FKTN, LARGE1, LARGE2, POMGNT2, POMT1, POMT2, RXYLT1, TMTC1, TMTC2, TMTC3, TMTC4
